microRNA set: Rgs20
Species: Mus musculus
Database: miEAA, miRTarBase mature

microRNAs (8):
mmu-miR-185-5p, mmu-miR-329-3p, mmu-miR-3473a, mmu-miR-3572-3p, mmu-miR-362-3p, mmu-miR-466i-3p, mmu-miR-741-3p, mmu-miR-882
